microRNA set: skeletal muscle satellite cell migration (GO:1902766)
Species: Rattus norvegicus
Database: miEAA, GO Annotations indirect mature

microRNAs (4):
rno-miR-10b-5p, rno-miR-138-5p, rno-miR-133a-5p, rno-miR-141-3p
